GO term: sphingolipid metabolic process
Species: Macaca mulatta
Database: Gene Ontology annotations
Description: The chemical reactions and pathways involving sphingolipids, any of a class of lipids containing the long-chain amine diol sphingosine or a closely related base (a sphingoid).
Identifier: GO:0006665
Synonyms: sphingolipid metabolism
Parent terms: is a lipid metabolic process
Child terms with annotated genes: sphinganine-1-phosphate metabolic process (1); ceramide metabolic process (81); sphingomyelin metabolic process (20); glycosphingolipid metabolic process (46); sphingolipid biosynthetic process (75); sphingolipid catabolic process (29); sphingoid metabolic process (19)
Aspect: biological process
Evidence codes: IBA biological aspect of ancestor; IEA electronic annotation

Genes annotated directly (2):
- TECR (trans-2,3-enoyl-CoA reductase): involved in, IEA; IBA
- TECRL (trans-2,3-enoyl-CoA reductase like): involved in, IBA

Genes annotated directly: involved in, IEA (23):
- SPTSSB (serine palmitoyltransferase small subunit B)
- SMPD3 (sphingomyelin phosphodiesterase 3)
- ACER3 (alkaline ceramidase 3)
- ACER1 (alkaline ceramidase 1)
- CERS4 (ceramide synthase 4)
- CERS3 (ceramide synthase 3)
- ACER2 (alkaline ceramidase 2)
- CERS5 (ceramide synthase 5)
- CERS6 (ceramide synthase 6)
- FUT9 (fucosyltransferase 9)
- GBA1 (glucosylceramidase beta 1)
- ALOXE3 (arachidonate lipoxygenase 3)
- PSAP (prosaposin)
- PSAPL1 (prosaposin like 1)
- CERS2 (ceramide synthase 2)
- FUT7 (fucosyltransferase 7)
- GAL3ST1 (galactose-3-O-sulfotransferase 1)
- SFTPB (surfactant protein B)
- ALOX12B (arachidonate 12-lipoxygenase, 12R type)
- SPTSSA (serine palmitoyltransferase small subunit A)
- A0A5F7ZJX0
- SMPD2 (sphingomyelin phosphodiesterase 2)
- UGCG (UDP-glucose ceramide glucosyltransferase)

Further genes annotated to more specific terms (94):
- A0A5F8A7H3
- A0A5F8AIJ6
- A3GALT2 (alpha 1,3-galactosyltransferase 2)
- A4GALT (alpha 1,4-galactosyltransferase)
- ABCA12 (ATP binding cassette subfamily A member 12)
- ABCA8 (ATP binding cassette subfamily A member 8)
- AGK (acylglycerol kinase)
- ASAH1 (N-acylsphingosine amidohydrolase 1)
- ASAH2 (N-acylsphingosine amidohydrolase 2)
- B3GALT1 (beta-1,3-galactosyltransferase 1)
- B3GALT2 (beta-1,3-galactosyltransferase 2)
- B3GALT4 (beta-1,3-galactosyltransferase 4)
- B3GNT5 (UDP-GlcNAc:betaGal beta-1,3-N-acetylglucosaminyltransferase 5)
- B4GALNT1 (beta-1,4-N-acetyl-galactosaminyltransferase 1)
- B4GALT3 (beta-1,4-galactosyltransferase 3)
- B4GALT5 (beta-1,4-galactosyltransferase 5)
- B4GALT6 (beta-1,4-galactosyltransferase 6)
- CEL (carboxyl ester lipase)
- CERK (ceramide kinase)
- CERS1 (ceramide synthase 1)
- CERT1 (ceramide transporter 1)
- CLN6 (CLN6 transmembrane ER protein)
- CLN8 (CLN8 transmembrane ER and ERGIC protein)
- CYP4F22 (cytochrome P450 family 4 subfamily F member 22)
- DEGS1 (delta 4-desaturase, sphingolipid 1)
- DEGS2 (delta 4-desaturase, sphingolipid 2)
- ELOVL2 (ELOVL fatty acid elongase 2)
- ELOVL3 (ELOVL fatty acid elongase 3)
- ELOVL4 (ELOVL fatty acid elongase 4)
- ELOVL5 (ELOVL fatty acid elongase 5)
- ELOVL6 (ELOVL fatty acid elongase 6)
- ELOVL7 (ELOVL fatty acid elongase 7)
- ENPP2 (ectonucleotide pyrophosphatase/phosphodiesterase 2)
- ENPP7 (ectonucleotide pyrophosphatase/phosphodiesterase 7)
- FA2H (fatty acid 2-hydroxylase)
- GALC (galactosylceramidase)
- GBA2 (glucosylceramidase beta 2)
- GBA3 (glucosylceramidase beta 3)
- GLA (galactosidase alpha)
- GLB1 (galactosidase beta 1)
- GM2A (ganglioside GM2 activator)
- HACD1 (3-hydroxyacyl-CoA dehydratase 1)
- HACD2 (3-hydroxyacyl-CoA dehydratase 2)
- HACD3 (3-hydroxyacyl-CoA dehydratase 3)
- HACD4 (3-hydroxyacyl-CoA dehydratase 4)
- HEXA (hexosaminidase subunit alpha)
- HEXB (hexosaminidase subunit beta)
- KDSR (3-ketodihydrosphingosine reductase)
- NAAA (N-acylethanolamine acid amidase)
- NEU1 (neuraminidase 1)
- NEU2 (neuraminidase 2)
- NEU3 (neuraminidase 3)
- NEU4 (neuraminidase 4)
- ORMDL1 (ORMDL sphingolipid biosynthesis regulator 1)
- ORMDL2 (ORMDL sphingolipid biosynthesis regulator 2)
- ORMDL3 (ORMDL sphingolipid biosynthesis regulator 3)
- OSBP (oxysterol binding protein)
- PLA2G15 (phospholipase A2 group XV)
- PLEKHA8 (pleckstrin homology domain containing A8)
- PLPP1 (phospholipid phosphatase 1)
- PLPP3 (phospholipid phosphatase 3)
- PNPLA1 (patatin like phospholipase domain containing 1)
- PRKD1 (protein kinase D1)
- PRKD2 (protein kinase D2)
- PRKD3 (protein kinase D3)
- SAMD8 (sterile alpha motif domain containing 8)
- SGMS1 (sphingomyelin synthase 1)
- SGMS2 (sphingomyelin synthase 2)
- SGPL1 (sphingosine-1-phosphate lyase 1)
- SGPP1 (sphingosine-1-phosphate phosphatase 1)
- SGPP2 (sphingosine-1-phosphate phosphatase 2)
- SMPD1 (sphingomyelin phosphodiesterase 1)
- SMPD4 (sphingomyelin phosphodiesterase 4)
- SMPDL3A (sphingomyelin phosphodiesterase acid like 3A)
- SPHK1 (sphingosine kinase 1)
- SPHK2 (sphingosine kinase 2)
- SPTLC1 (serine palmitoyltransferase long chain base subunit 1)
- SPTLC2 (serine palmitoyltransferase long chain base subunit 2)
- SPTLC3 (serine palmitoyltransferase long chain base subunit 3)
- ST3GAL1 (ST3 beta-galactoside alpha-2,3-sialyltransferase 1)
- ST3GAL2 (ST3 beta-galactoside alpha-2,3-sialyltransferase 2)
- ST3GAL3 (ST3 beta-galactoside alpha-2,3-sialyltransferase 3)
- ST6GALNAC3 (ST6 N-acetylgalactosaminide alpha-2,6-sialyltransferase 3)
- ST6GALNAC4 (ST6 N-acetylgalactosaminide alpha-2,6-sialyltransferase 4)
- ST6GALNAC5 (ST6 N-acetylgalactosaminide alpha-2,6-sialyltransferase 5)
- ST6GALNAC6 (ST6 N-acetylgalactosaminide alpha-2,6-sialyltransferase 6)
- ST8SIA2 (ST8 alpha-N-acetyl-neuraminide alpha-2,8-sialyltransferase 2)
- ST8SIA3 (ST8 alpha-N-acetyl-neuraminide alpha-2,8-sialyltransferase 3)
- ST8SIA4 (ST8 alpha-N-acetyl-neuraminide alpha-2,8-sialyltransferase 4)
- TLCD3B (TLC domain containing 3B)
- TM9SF2 (transmembrane 9 superfamily member 2)
- UGT8 (UDP glycosyltransferase 8)
- VAPA (VAMP associated protein A)
- VPS54 (VPS54 subunit of GARP complex)
